GO term: polyprenol dehydrogenase (NAD+) activity
Species: Drosophila melanogaster
Database: Gene Ontology annotations
Description: Catalysis of the reaction: a di-trans,poly-cis-polyprenol + NAD+ = a di-trans,poly-cis-polyprenal + NADH + H+.
Identifier: GO:0160196
Parent terms: is a oxidoreductase activity, acting on the CH-CH group of donors, NAD or NADP as acceptor
Aspect: molecular function
Evidence codes: ISS sequence or structural similarity

Genes annotated directly (1):
- CG11200 (uncharacterized protein): enables, ISS
